Organism: Homo sapiens
Source: miEAA, miRPathDB GO Cellular component mature

microRNAs (2):
hsa-miR-133a-5p, hsa-miR-193b-3p

microRNA set: replication fork
